Organism: Mus musculus
Source: miEAA, GO Annotations indirect mature

microRNAs (34):
mmu-miR-467g, mmu-miR-377-3p, mmu-miR-155-5p, mmu-miR-181b-5p, mmu-let-7i-5p, mmu-miR-669m-3p, mmu-miR-98-5p, mmu-miR-1933-3p, mmu-miR-320-3p, mmu-miR-136-5p, mmu-miR-467f, mmu-miR-146a-5p, mmu-miR-342-3p, mmu-miR-875-5p, mmu-miR-1251-5p, mmu-miR-142a-3p, mmu-miR-3066-5p, mmu-miR-410-5p, mmu-miR-466d-3p, mmu-miR-453, mmu-miR-3473c, mmu-miR-375-3p, mmu-miR-466a-3p, mmu-miR-466e-3p, mmu-miR-674-5p,
mmu-miR-466f-3p, mmu-miR-466n-3p, mmu-miR-568, mmu-miR-669f-3p, mmu-miR-223-3p, mmu-miR-434-3p, mmu-miR-297b-3p, mmu-miR-1927, mmu-miR-3473d

microRNA set: positive regulation of platelet aggregation (GO:1901731)
